regulation of lipoprotein lipid oxidation
Rattus norvegicus, Gene Ontology annotations

Any process that modulates the rate, frequency or extent of lipoprotein lipid oxidation. Lipoprotein lipid oxidation is the modification of a lipoprotein by oxidation of the lipid group.

Identifier: GO:0060587
Parent terms: is a regulation of lipid metabolic process; is a regulation of lipoprotein oxidation
Regulates: regulates lipoprotein lipid oxidation
Child terms with annotated genes: negative regulation of lipoprotein lipid oxidation (1)
Aspect: biological process
Evidence codes: IDA direct assay

Genes annotated directly (1):
- Lep (leptin): involved in, IDA PMID:21068181

Further genes annotated to more specific terms (1):
- Apod (apolipoprotein D)
